Organism: Arabidopsis thaliana
Source: Plant Cistrome DAP-seq (O'Malley et al. 2016)
Assay: DAP-seq on native, methylated leaf genomic DNA
Peaks: 1635
Target rule: peak summit from 1,000 bp upstream to 200 bp downstream of the gene start

Genes with a peak near their start (535):
TPR3, AT5G39410, CESA2, PGPS2, AT1G64260, NF-YB3, AT4G10750, AT5G65880, AT3G19920, AT5G02870, AT5G54970, FRS8, AT1G55630, RLP51, AT1G07310, AT4G10270, AT4G09580, AT3G48460, AT4G14320, Fes1C, AT1G68340, AT5G53588, AT1G72170, WRKY58, GulLO1,
AT3G15240, AT1G05136, SARA1A, PGL34, OPT4, CCD7, AT1G29785, AT2G41760, AT1G62333, AT1G72240, EMB1789, AT4G09560, AT5G37480, AT2G15695, AT1G30800, AT5G24580, AT1G13370, WIH1, BGAL3, AT4G15120, AT3G26110, AT5G11770, AT3G09980, SHV2, AT5G05240,
SRS2, AT1G33250, ADK1, CLH2, CM2, AT1G24290, AT5G11000, NRAMP2, AT1G71180, AT3G22121, CRR21, AT2G21130, RCAR1, AT3G59052, RLK902, AT4G14300, HB26, AT3G29300, TIM17-1, AT1G04670, AT3G27025, BIO1, AT5G40540, AT3G24530, LRS1,
AT5G23430, AT5G20225, AT3G46570, NRPB7, AT2G41178, GH9A1, CBL3, AT3G26115, AT2G19410, AT4G20840, AT2G01480, AT3G10440, AT3G61010, GAD2, AT1G02410, BOR5, AT4G14330, BSK7, AT2G37320, AT3G56120, AT3G18535, RPE, MAK10, AT5G67455, AT4G21140,
ERF11, AT2G27390, NAC067, AT5G66060, CLE43, AT1G73750, AT2G44640, SHN2, AT2G04190, AT3G11591, AT2G46120, RECQ4A, AT4G11870, AT1G01230, AT4G34310, AT3G01920, AT1G65950, BARD1, PDC3, AT3G10526, GLDH, AT1G29470, AT1G06880, AT2G39415, AT1G23410,
AT3G52285, AT5G01910, SNRK2.5, ATRER1C1, AT3G49230, ABCI17, RAD52-2, SRF8, AT2G40760, AT4G12890, ENODL19, AT4G20210, AT1G02710, AT5G64320, AT5G57310, AT5G49560, AT5G66910, AT2G34970, SDH4, AT4G16140, AT4G38560, ORP1C, AT5G62580, AT1G05860, AT1G11125,
AT2G40200, AT5G12100, AT5G23920, AT2G45161, AT3G01730, AT1G76970, SK13, AT3G19630, AT2G36130, AT3G27416, AT2G01023, AT1G16680, AT3G01060, AT2G37310, OXA1, XIB, GIK, AT3G24840, TOP3A, AT5G16810, RHM1, AT4G12290, emb1129, SVR1, STN8,
AT4G31430, AT3G15780, AT1G72530, TPS10, AT5G14860, AT2G11005, CINV1, AT5G53590, AT2G13440, AT3G50140, AT5G15581, AT3G57470, ATMAP4K ALPHA1, AT2G40233, AT1G78265, AT1G65070, SUVR4, E2F3, AT3G08810, AT1G78040, LPA66, AT4G38260, CAT5, AT3G09585, AGP18,
AT4G07965, AT4G10130, AT1G48590, AT3G19370, AT4G13110, AT5G19025, AT1G26660, ATG8E, AT2G38870, MGT4, AT3G26950, MTO2, AT1G55040, AT5G41450, AT1G08870, AT3G42148, OGG1, AT2G22900, RPL4, AT3G43583, AT1G74370, AT3G13500, SLK1, AT1G01810, AT2G42170,
GAUT15, AT3G50685, PPa4, AT1G15830, AT3G50682, AT1G61770, AXS2, LBD22, AT1G65080, AT3G24600, MPK20, AT1G54215, TRXF1, AT5G15750, UGT85A5, AT4G02820, U2.2, AT1G77880, UGT78D3, AT5G48790, AT3G07340, AT5G65860, ASN1, AT5G27980, PYL7,
WPP1, AT3G10439, AT3G18362, PUB43, AT3G15520, BGLU4, AT1G04930, AT3G45880, AT1G55365, RHL41, AT3G17720, AT2G35920, SWI3C, EULS3, AT5G03030, ENODL16, AT5G01970, AT5G11780, AT3G28330, AT2G42320, HL, FRS2, AKRP, AT1G04200, cPT4,
MED22B, NEK3, SGT1B, PDF1.5, AT4G10140, AT4G39345, HKL3, AT5G62060, AT4G03460, ACO1, KEA4, AT3G01720, CYP96A5, IQD3, AT3G27640, AT2G46520, AT1G01940, OFP12, AT4G01400, PFK5, TET3, AT3G03920, DPA4, AT3G25805, CEV1,
LHCB6, FOLT1, AT2G36970, SPA2, AT5G17040, AT2G25760, GH9B8, AT4G30097, AT4G22290, AT4G12650, AT2G01720, AT1G29790, PRA1.G1, GH9B7, AT2G44630, MUR3, AT3G22180, AT4G20220, AT4G08555, AT3G26930, AT4G01410, cycp3;1, FRI, Phox4, AT2G37110,
AT1G69080, AT3G47341, AT3G07830, AT5G11980, AT2G05590, LPP2, LSU3, DGR2, AT1G25400, AT1G01930, AT5G53260, EMB2795, AHP5, AT1G52510, EMB2730, AT3G28430, PDE331, ATL43, ATZW10, MSR1, TEX1, AT3G10930, AT1G21670, PSAT1, AT4G02655,
TT5, AT1G09575, AT4G14290, AT3G44950, AT5G25400, AT5G62200, AT5G49110, ADS2, FRS6, AT3G04650, PDV1, QUA1, AT5G37530, MTHFR2, AT5G56940, AT2G32415, AT4G23540, AT1G60080, MKK7, AT5G56140, AT3G46070, HAP6, AT3G09440, AT1G27135, AT1G62490,
AT2G22270, AT5G11840, AT1G15825, AT3G15251, AT4G39838, AT4G31420, AT3G27630, AT3G60897, ABCG5, RALFL24, AT1G36150, AT2G18190, KEA2, AT4G30100, AT5G11580, AT2G30560, AT5G61412, AT3G19274, AT3G54630, AT1G26650, AT3G26130, AT4G37895, UGT88A1, SOX, AT2G13660,
AT4G23420, OVA5, AT2G35900, MCT2, AT1G23300, BUBR1, AT1G78560, LBD9, AT3G09505, AT3G13594, Tic20-I, AT4G39795, MTO1, AT4G24170, AT2G46535, AT1G76380, AT3G03890, AGP11, AT2G33550, U60.2F, AT5G60460, UNE2, AT4G23500, ckl4, AT5G17830,
PRA1.B2, AT1G47497, AT1G32290, CDC48C, AT5G35160, AT1G11850, ABR1, AT1G08890, AT5G46600, ABCB1, ABCI21, CAK4, AT3G01705, CIPK18, ELF7, AT3G18282, AT3G42150, AT1G19960, AT3G09630, GH3.1, DDB2, CXIP4, UGT78D2, AT2G01680, CLC-D,
AT1G25320, AT5G02450, AT3G18360, AT1G31240, OPR1, AT1G75000, AT5G11230, AT4G10740, HSFA3, HAM2, XXT5, PAO3, AT3G44140, PAP21, U6-26, AT1G04945, AT1G26640, AT2G40600, AT5G63410, AT3G05130, PRA1.B1, ROC3, AUF2, SUT2, AT1G73320,
AT1G26160, ROF1, AT3G26610, AT5G05180, ERD3, AT2G47610, PDIL5-1, EMB3135, AT5G14850, AT2G02780, AT2G39020, AT3G60410, AT5G58530, PERK14, ARF6, AT5G64480, AT1G62790, AT4G13720, IDD5, AT1G32928, SOL1, NP3, XT2, DRT112, AT4G11270,
AT4G03610, AT5G58100, NRS/ER, AT3G02740, AT1G27210, AT4G14530, AT1G06640, DEAR3, AT5G10880, AT5G35960, AT2G33690, AT4G05270, GPP1, AT5G35698, AT5G24570, RAD23A, AT2G05812, VHA-A3, AT3G27420, AT1G11230, AT1G67360, AT5G24165, AT5G51900, POM1, EC1.4,
COPT3, AT2G32240, SIR, AT1G66540, AT3G48550, NDF5, AT3G28140, HPR3, GALS1, sks17

Regulon: AT1G44830 binding targets
Family: AP2EREBP
Product: Integrase-type DNA-binding superfamily protein
GEO sample: GSM1925021
